# LAU463

Organism: Homo sapiens
Source: Probes & Drugs

Targets (4):
- GABRA6 (gamma-aminobutyric acid type A receptor subunit alpha6): cellular pActivity 6.51
- GABRA1 (gamma-aminobutyric acid type A receptor subunit alpha1): cellular pActivity 5.16
- GABRG2 (gamma-aminobutyric acid type A receptor subunit gamma2): cellular pActivity 6.51
- GABRB3 (gamma-aminobutyric acid type A receptor subunit beta3): cellular pActivity 6.51
